Spib (Spi-B transcription factor (Spi-1/PU.1 related))
Mus musculus, TFLink, small-scale evidence

Targets (5):
- Blnk (B cell linker): inferred by curator [TRRUST]; PMID 22956576, 29087512
- Fcer2a (Fc receptor, IgE, low affinity II, alpha polypeptide): inferred by curator [TRRUST]; PMID 21057087, 29087512
- Igl (immunoglobulin lambda chain complex): inferred by curator [TRRUST]; PMID 29087512, 14688320
- Nfkb1 (nuclear factor of kappa light polypeptide gene enhancer in B cells 1, p105): chromatin immunoprecipitation assay, inferred by curator [GTRD, TRRUST]; PMID 29087512, 25769919, 27924024
- P2ry10 (purinergic receptor P2Y, G-protein coupled 10): inferred by curator [TRRUST]; PMID 29087512, 10567398
